# beta-alanine:pyruvate transaminase activity

Organism: Pseudomonas aeruginosa PAO1
Source: Gene Ontology annotations
Aspect: molecular function
Evidence codes: IEA electronic annotation

Catalysis of the reaction: L-alanine + 3-oxopropanoate = beta-alanine + pyruvate.

Genes annotated directly (1):
- PA0132 (beta alanine--pyruvate transaminase): enables, IEA

Identifier: GO:0016223
Synonyms: beta-alanine-pyruvate aminotransferase activity
Parent terms: is a amino acid transaminase activity
